Organism: Homo sapiens
Source: Alliance of Genome Resources disease annotations
Evidence codes: IAGP association of genotype and phenotype

Associated genes (1):
- NME8 (NME/NM23 family member 8): implicated, IAGP

Disease: primary ciliary dyskinesia 6
A primary ciliary dyskinesia that is characterized by partial outer dynein arm defect and has material basis in mutation in the TXNDC3 gene on the chromosome 7p14.1.
Identifier: DOID:0110606
Synonyms: CILD6
Parent terms: is a primary ciliary dyskinesia
